Disease: type 2 diabetes mellitus
Species: Drosophila melanogaster
Database: Alliance of Genome Resources disease annotations
Description: A diabetes mellitus that is characterized by high blood sugar, insulin resistance, and relative lack of insulin.
Identifier: DOID:9352
Synonyms: adult-onset diabetes mellitus; diabetes mellitus, noninsulin-dependent, late-onset; Diabetes Mellitus, Type II; Diabetes mellitus with hyperinsulinemia; insulin-resistant diabetes mellitus; Ketosis-Resistant Diabetes Mellitus
Parent terms: is a diabetes mellitus
Child terms with annotated genes: lipoatrophic diabetes mellitus (2); diabetic angiopathy (123)
Evidence codes: IEA electronic annotation

Associated genes (333):
- 5-HT2B: implicated via orthology, IEA based on Htr2c (Mmu)
- Ac3: implicated via orthology, IEA based on ADCY3 (Hsa)
- Ace: implicated via orthology, IEA based on BCHE (Hsa)
- Acer (Angiotensin-converting enzyme-related): implicated via orthology, IEA based on ACE (Hsa)
- AdamTS-A (ADAM metallopeptidase with thrombospondin type 1 motif A): implicated via orthology, IEA based on gon-1 (Cel)
- AdipoR: implicated via orthology, IEA based on ADIPOR2 (Hsa)
- Ak1: marker via orthology, IEA based on Ak1 (Rno)
- Akr1B (Aldo-keto reductase 1B): implicated via orthology, IEA based on AKR1B1 (Hsa)
- Akt: implicated, CEA (Akt<1>|Akt<3>) PMID:21464442 | marker via orthology, IEA based on AKT2 (Hsa), Akt1 (Rno) | implicated via orthology, IEA based on AKT2 (Hsa), Akt1 (Rno), Akt2 (Mmu)
- al: marker via orthology, IEA based on Arx (Rno)
- Ald1: marker via orthology, IEA based on Aldob (Rno) | implicated via orthology, IEA based on ALDOB (Hsa), Aldob (Rno)
- Ald2: implicated via orthology, IEA based on ALDOB (Hsa), Aldob (Rno) | marker via orthology, IEA based on Aldob (Rno)
- Aldh: implicated via orthology, IEA based on ALDH2 (Hsa)
- amon: implicated via orthology, IEA based on PCSK2 (Hsa)
- AMPKalpha: implicated via orthology, IEA based on Prkaa1 (Rno); IEA based on PRKAA2 (Hsa)
- Ance: implicated via orthology, IEA based on ACE (Hsa)
- Ance-2: implicated via orthology, IEA based on ACE (Hsa)
- Ance-3: implicated via orthology, IEA based on ACE (Hsa)
- Ance-4: implicated via orthology, IEA based on ACE (Hsa)
- Ance-5: implicated via orthology, IEA based on ACE (Hsa)
- aPKC: implicated via orthology, IEA based on Prkci (Mmu) | marker via orthology, IEA based on Prkcz (Rno)
- Aplip1: implicated via orthology, IEA based on MAPK8IP1 (Hsa)
- Argl: marker via orthology, IEA based on ASL (Hsa)
- Argp: implicated via orthology, IEA based on ACP1 (Hsa)
- Arr1: marker via orthology, IEA based on Arrb2 (Rno)
- Arr2 (Arrestin 2): marker via orthology, IEA based on Arrb2 (Rno)
- Atg6 (Autophagy-related 6): marker via orthology, IEA based on Becn1 (Rno)
- ATPsynbeta: marker via orthology, IEA based on Atp5f1b (Rno)
- Bhmt: marker via orthology, IEA based on Mtr (Rno)
- bmm: implicated via orthology, IEA based on PNPLA3 (Hsa)
- bsk: implicated via orthology, IEA based on MAPK8 (Hsa), MAPK9 (Hsa), Mapk8 (Rno), Mapk9 (Rno)
- Ca-alpha1D (Ca[2+]-channel protein alpha[[1]] subunit D): implicated via orthology, IEA based on CACNA1D (Hsa) | marker via orthology, IEA based on CACNA1D (Hsa)
- Cam: marker via orthology, IEA based on Calm1 (Rno)
- Cat (Catalase): marker via orthology, IEA based on CAT (Hsa)
- CatB: marker via orthology, IEA based on CAT (Hsa)
- CCKLR-17D1: implicated via orthology, IEA based on Cckar (Rno)
- CCKLR-17D3: implicated via orthology, IEA based on Cckar (Rno)
- Ccn: marker via orthology, IEA based on Ccn2 (Rno)
- Cdk4: implicated via orthology, IEA based on CDK4 (Hsa)
- Cdk7: implicated via orthology, IEA based on KIN28 (Sce)
- CG10116 (uncharacterized protein): implicated via orthology, IEA based on LIPC (Hsa), LPL (Hsa); IEA based on LIPC (Hsa) | marker via orthology, IEA based on LPL (Hsa)
- CG10163: implicated via orthology, IEA based on LIPC (Hsa); IEA based on LIPC (Hsa), LPL (Hsa) | marker via orthology, IEA based on LPL (Hsa), Lpl (Rno)
- CG10226: implicated via orthology, IEA based on ABCB1 (Hsa)
- CG10621: marker via orthology, IEA based on Mtr (Rno)
- CG11034 (uncharacterized protein): implicated via orthology, IEA based on DPP4 (Hsa)
- CG11257: implicated via orthology, IEA based on CYB5R4 (Hsa), Cyb5r4 (Mmu)
- CG11999: implicated via orthology, IEA based on Sdf2l1 (Rno)
- CG13282: marker via orthology, IEA based on LPL (Hsa), Lpl (Rno) | implicated via orthology, IEA based on LIPC (Hsa), LPL (Hsa); IEA based on LIPC (Hsa)
- CG14297: implicated via orthology, IEA based on ACP1 (Hsa)
- CG1492 (uncharacterized protein): marker via orthology, IEA based on GGT1 (Hsa)
- CG1640 (uncharacterized protein): marker via orthology, IEA based on Gpt (Rno), Gpt2 (Rno)
- CG17633: marker via orthology, IEA based on CPB2 (Hsa)
- CG17636: marker via orthology, IEA based on GGT1 (Hsa)
- CG18258: implicated via orthology, IEA based on LIPC (Hsa); IEA based on LIPC (Hsa), LPL (Hsa) | marker via orthology, IEA based on LPL (Hsa), Lpl (Rno)
- CG18417: marker via orthology, IEA based on CPB2 (Hsa)
- CG18641: marker via orthology, IEA based on LPL (Hsa), Lpl (Rno) | implicated via orthology, IEA based on LIPC (Hsa), LPL (Hsa); IEA based on LIPC (Hsa)
- CG2111: implicated via orthology, IEA based on Lnpep (Rno)
- CG2915 (uncharacterized protein): marker via orthology, IEA based on CPB2 (Hsa)
- CG3108: marker via orthology, IEA based on CPB2 (Hsa)
- CG31121: marker via orthology, IEA based on Abcg2 (Rno)
- CG31198: implicated via orthology, IEA based on Lnpep (Rno)
- CG32379: marker via orthology, IEA based on CPB2 (Hsa)
- CG32683: marker via orthology, IEA based on Arrb2 (Rno)
- CG34355: marker via orthology, IEA based on THBD (Hsa); IEA based on THBD (Hsa), Thbd (Rno)
- CG34448: implicated via orthology, IEA based on LIPC (Hsa), LPL (Hsa); IEA based on LIPC (Hsa) | marker via orthology, IEA based on LPL (Hsa)
- CG3502: implicated via orthology, IEA based on Lnpep (Rno)
- CG4017: marker via orthology, IEA based on CPB2 (Hsa)
- CG40470: implicated via orthology, IEA based on Lnpep (Rno)
- CG41520: marker via orthology, IEA based on ANGPT2 (Hsa)
- CG42264: marker via orthology, IEA based on CPB2 (Hsa)
- CG42335: implicated via orthology, IEA based on Lnpep (Rno)
- CG43366 (uncharacterized protein): implicated via orthology, IEA based on SERPINF1 (Hsa)
- CG43373: marker via orthology, IEA based on Adcy5 (Rno)
- CG4408: marker via orthology, IEA based on CPB2 (Hsa)
- CG4467: marker via orthology, IEA based on LNPEP (Hsa) | implicated via orthology, IEA based on Lnpep (Rno)
- CG4829: marker via orthology, IEA based on GGT1 (Hsa)
- CG5162: implicated via orthology, IEA based on LIPC (Hsa); IEA based on LIPC (Hsa), LPL (Hsa) | marker via orthology, IEA based on LPL (Hsa), Lpl (Rno)
- CG5665: implicated via orthology, IEA based on LIPC (Hsa), LPL (Hsa); IEA based on LIPC (Hsa) | marker via orthology, IEA based on LPL (Hsa), Lpl (Rno)
- CG6071: implicated via orthology, IEA based on Lnpep (Rno)
- CG6431: implicated via orthology, IEA based on LIPC (Hsa), LPL (Hsa); IEA based on LIPC (Hsa) | marker via orthology, IEA based on LPL (Hsa), Lpl (Rno)
- CG6550: implicated via orthology, IEA based on CDKAL1 (Hsa), Cdkal1 (Mmu)
- CG6788: marker via orthology, IEA based on FGB (Hsa), FGG (Hsa)
- CG7140: marker via orthology, IEA based on G6PD (Hsa)
- CG7560: implicated via orthology, IEA based on MTHFR (Hsa)
- CG7573: implicated via orthology, IEA based on STE24 (Sce)
- CG7724: marker via orthology, IEA based on Hsd3b1 (Rno)
- CG7882 (uncharacterized protein): implicated via orthology, IEA based on SLC2A2 (Hsa); IEA based on SLC2A2 (Hsa), SLC2A4 (Hsa), Slc2a2 (Mmu), Slc2a4 (Mmu)
- CG8539: marker via orthology, IEA based on CPB2 (Hsa)
- CG8560: marker via orthology, IEA based on CPB2 (Hsa)
- CG8562: marker via orthology, IEA based on CPB2 (Hsa)
- CG8563: marker via orthology, IEA based on CPB2 (Hsa)
- CG9593: marker via orthology, IEA based on FGB (Hsa)
- CG9701: marker via orthology, IEA based on Kl (Rno)
- CG9806: implicated via orthology, IEA based on Lnpep (Rno)
- chico: implicated, CEA (P{TRiP.HMS01553}unspecified) PMID:36730473; CEA (P{ry11}chico<1>) PMID:21464442; CEA (P{lexAop-HMS01553}unspecified) PMID:36730473 | implicated via orthology, IEA based on IRS1 (Hsa); IEA based on IRS1 (Hsa), IRS2 (Hsa), Irs1 (Mmu), Irs1 (Rno), Irs2 (Mmu)
- Cht10: marker via orthology, IEA based on CHI3L1 (Hsa)
- Cht7: marker via orthology, IEA based on CHI3L1 (Hsa)
- Cht9: marker via orthology, IEA based on CHI3L1 (Hsa)
- cnc: marker via orthology, IEA based on Nfe2l2 (Rno)
- Cph: implicated, CEA (P{UAS-Cph.RNAi.U}unspecified) PMID:30242153; CEA (P{TRiP.JF02253}unspecified) PMID:25101872
- CrebB: marker via orthology, IEA based on Crem (Rno)
- CRIF: implicated via orthology, IEA based on Gadd45gip1 (Mmu)
- croc: implicated via orthology, IEA based on FOXC2 (Hsa)
- Crtc: implicated via orthology, IEA based on Crtc2 (Rno)
- CtsB: marker via orthology, IEA based on CTSB (Hsa)
- CtsL1: marker via orthology, IEA based on CTSL (Hsa)
- CtsL2: marker via orthology, IEA based on CTSS (Hsa)
- CtsL3: marker via orthology, IEA based on CTSS (Hsa)
- CtsL4: marker via orthology, IEA based on CTSL (Hsa)
- cyc: implicated via orthology, IEA based on BMAL2 (Hsa)
- Cyp18a1 (Cytochrome P450 18a1): implicated via orthology, IEA based on CYP2C9 (Hsa)
- Cyp303a1: implicated via orthology, IEA based on CYP2C9 (Hsa) | marker via orthology, IEA based on CYP2E1 (Hsa), Cyp2e1 (Rno)
- Cyp304a1: marker via orthology, IEA based on Cyp2c6 (Rno), Cyp2e1 (Rno) | implicated via orthology, IEA based on CYP2C9 (Hsa)
- Cyp305a1: marker via orthology, IEA based on Cyp2c6 (Rno), Cyp2e1 (Rno) | implicated via orthology, IEA based on CYP2C9 (Hsa)
- Dcp-1: marker via orthology, IEA based on CASP3 (Hsa), Casp7 (Rno)
- Decay: marker via orthology, IEA based on CASP3 (Hsa)
- Dg: marker via orthology, IEA based on Dag1 (Rno)
- Dh44-R1: marker via orthology, IEA based on Crhr1 (Rno)
- Dh44-R2: marker via orthology, IEA based on Crhr1 (Rno)
- dob: implicated via orthology, IEA based on PNPLA3 (Hsa)
- Dop2R: implicated via orthology, IEA based on DRD2 (Hsa)
- Drice: marker via orthology, IEA based on CASP3 (Hsa)
- Drp1: marker via orthology, IEA based on Dnm1l (Rno)
- EcR: marker via orthology, IEA based on NR1H3 (Hsa) | implicated via orthology, IEA based on NR1H2 (Hsa)
- eg (eagle): implicated via orthology, IEA based on ESR1 (Hsa)
- eIF3f1: marker via orthology, IEA based on Eif3f (Rno)
- eIF3f2: marker via orthology, IEA based on Eif3f (Rno)
- Eip75B: marker via orthology, IEA based on Nr1d1 (Rno)
- ERR: implicated via orthology, IEA based on ESRRA (Hsa)
- ey: implicated via orthology, IEA based on PAX4 (Hsa); IEA based on PAX4 (Hsa), Pax4 (Rno)
- fabp: implicated via orthology, IEA based on FABP3 (Hsa)
- Fas3: implicated via orthology, IEA based on CADM2 (Hsa)
- Fem-1: implicated via orthology, IEA based on Fem1b (Mmu)
- fh: implicated via orthology, IEA based on FXN (Hsa)
- fkh: marker via orthology, IEA based on Foxa2 (Rno) | implicated via orthology, IEA based on FOXA2 (Hsa)
- Fuca: marker via orthology, IEA based on FUCA1 (Hsa)
- fw: marker via orthology, IEA based on APOH (Hsa), SELP (Hsa)
- fzo: marker via orthology, IEA based on MFN2 (Hsa)
- G6P: marker via orthology, IEA based on G6PC1 (Hsa) | implicated via orthology, IEA based on G6pc1 (Rno)
- Gbeta13F: implicated via orthology, IEA based on GNB3 (Hsa)
- Gbs-70E: implicated via orthology, IEA based on Ppp1r3c (Mmu)
- Gbs-76A: implicated via orthology, IEA based on PPP1R3A (Hsa)
- Gfat1: implicated via orthology, IEA based on GFPT2 (Hsa) | marker via orthology, IEA based on GFPT1 (Hsa)
- Gfat2: marker via orthology, IEA based on GFPT1 (Hsa) | implicated via orthology, IEA based on GFPT2 (Hsa)
- Glo1: implicated, CEA (Glo1<KO>) PMID:29551588 | implicated via orthology, IEA based on GLO1 (Hsa)
- glob1: implicated via orthology, IEA based on HBB (Hsa), Hbb-b1 (Rno)
- Glut1: marker via orthology, IEA based on SLC2A3 (Hsa) | implicated via orthology, IEA based on SLC2A1 (Hsa)
- Gpo1: implicated via orthology, IEA based on GPD2 (Hsa)
- Gpo2: implicated via orthology, IEA based on GPD2 (Hsa)
- Gpxl: implicated via orthology, IEA based on GPX3 (Hsa)
- gskt: marker via orthology, IEA based on Gsk3b (Rno)
- GstT1: implicated via orthology, IEA based on GSTT1 (Hsa)
- GstT2: implicated via orthology, IEA based on GSTT1 (Hsa)
- GstT3: implicated via orthology, IEA based on GSTT1 (Hsa)
- GstT4: implicated via orthology, IEA based on GSTT1 (Hsa)
- Hasp: marker via orthology, IEA based on APOH (Hsa)
- hbn: marker via orthology, IEA based on Arx (Rno)
- Hex-A (Hexokinase A): implicated via orthology, IEA based on GCK (Hsa), Gck (Mmu), Gck (Rno), HK2 (Hsa)
- Hex-C: implicated via orthology, IEA based on GCK (Hsa), Gck (Mmu), Gck (Rno), HK2 (Hsa)
- Hex-t1: implicated via orthology, IEA based on GCK (Hsa), Gck (Mmu), Gck (Rno), HK2 (Hsa)
- Hex-t2 (Hexokinase testis 2): implicated via orthology, IEA based on GCK (Hsa), Gck (Mmu), Gck (Rno), HK2 (Hsa)
- HHEX: implicated, CEA (P{GD4293}unspecified) PMID:23445342
- Hmgcr: implicated via orthology, IEA based on HMGCR (Hsa), Hmgcr (Rno)
- Hnf4: implicated via orthology, IEA based on HNF4A (Hsa) | marker via orthology, IEA based on Hnf4a (Rno)
- Ho: marker via orthology, IEA based on Hmox1 (Rno) | implicated via orthology, IEA based on HMOX1 (Hsa)
- Hsc70-1: implicated via orthology, IEA based on HSPA1B (Hsa)
- Hsl: marker via orthology, IEA based on LIPE (Hsa)
- Hsp110 (Heat shock protein 110): marker via orthology, IEA based on HSPA4 (Hsa)
- Ide: implicated via orthology, IEA based on IDE (Hsa), Ide (Rno)
- Idgf1: marker via orthology, IEA based on CHI3L1 (Hsa)
- Idgf2: marker via orthology, IEA based on CHI3L1 (Hsa)
- Idgf3: marker via orthology, IEA based on CHI3L1 (Hsa)
- Idgf4: marker via orthology, IEA based on CHI3L1 (Hsa)
- Idgf5: marker via orthology, IEA based on CHI3L1 (Hsa)
- Idgf6: marker via orthology, IEA based on CHI3L1 (Hsa)
- IKKbeta: implicated via orthology, IEA based on IKBKB (Hsa)
- Imp: implicated via orthology, IEA based on IGF2BP2 (Hsa)
- ind: implicated via orthology, IEA based on PDX1 (Hsa)
- InR: implicated, CEA (InR<E19>|InR<3T5>) PMID:21464442; CEA (P{lexAop-HMS03166}unspecified) PMID:36730473; CEA (P{PZ}InR<05545>|InR<3T5>) PMID:21464442; 1 more | implicated via orthology, IEA based on IGF1R (Hsa), INSR (Hsa), Insr (Rno) | marker via orthology, IEA based on Igf1r (Rno), Insr (Rno)
- Irk1: implicated via orthology, IEA based on KCNJ11 (Hsa), KCNJ2 (Hsa) | marker via orthology, IEA based on Kcnj11 (Rno)
- Irk2: implicated via orthology, IEA based on KCNJ2 (Hsa)
- ItgaPS4: implicated via orthology, IEA based on ITGA2 (Hsa)
- knk: marker via orthology, IEA based on THBD (Hsa); IEA based on THBD (Hsa), Thbd (Rno)
- krz: marker via orthology, IEA based on Arrb2 (Rno)
- Lam: implicated via orthology, IEA based on LMNA (Hsa)
- LamC: implicated via orthology, IEA based on LMNA (Hsa)
- Lar: implicated via orthology, IEA based on PTPRD (Hsa)
- Lerp: implicated via orthology, IEA based on IGF2R (Hsa)
- lilli: implicated, CEA (lilli<A17-2>) PMID:35129134; CEA (P{KK102916}unspecified) PMID:35129134
- lmd: implicated, CEA (P{TRiP.HMS02564}unspecified) PMID:25101872
- Marf: marker via orthology, IEA based on MFN2 (Hsa)
- Mdr49: implicated via orthology, IEA based on ABCB1 (Hsa)
- Mdr50: implicated via orthology, IEA based on ABCB1 (Hsa)
- Mdr65: implicated via orthology, IEA based on ABCB1 (Hsa)
- Med: marker via orthology, IEA based on Smad4 (Rno)
- Mondo (mondo): marker via orthology, IEA based on Mlxipl (Rno)
- MRP: marker via orthology, IEA based on Abcc2 (Rno)
- mt:CoII: marker via orthology, IEA based on Mt-co2 (Rno)
- mt:Cyt-b: marker via orthology, IEA based on Mt-cyb (Rno)
- mt:ND1: marker via orthology, IEA based on Mt-nd1 (Rno) | implicated via orthology, IEA based on MT-ND1 (Hsa)
- mTor: implicated via orthology, IEA based on MTOR (Hsa) | marker via orthology, IEA based on Mtor (Rno)
- mts (microtubule star): marker via orthology, IEA based on Ppp2ca (Rno)
- nec: implicated via orthology, IEA based on Serpinf1 (Rno); IEA based on AGT (Hsa) | marker via orthology, IEA based on AGT (Hsa), SERPINC1 (Hsa), Serpinf1 (Rno)
- NLaz: marker via orthology, IEA based on APOD (Hsa)
- Nos: marker via orthology, IEA based on Nos1 (Rno), Nos2 (Rno), Nos3 (Rno) | implicated via orthology, IEA based on NOS2 (Hsa)
- NUCB1: marker via orthology, IEA based on NUCB2 (Hsa), Nucb2 (Rno)
- Octalpha2R: marker via orthology, IEA based on Adra2a (Rno) | implicated via orthology, IEA based on ADRA2B (Hsa); IEA based on ADRA2A (Hsa)
- Octbeta1R: implicated via orthology, IEA based on ADRB3 (Hsa)
- Octbeta2R: implicated via orthology, IEA based on ADRB3 (Hsa); IEA based on ADRB2 (Hsa), ADRB3 (Hsa)
- Octbeta3R: implicated via orthology, IEA based on ADRB3 (Hsa); IEA based on ADRB2 (Hsa), ADRB3 (Hsa)
- Oga: implicated via orthology, IEA based on oga-1 (Cel)
- Ogg1: marker via orthology, IEA based on OGG1 (Hsa)
- ome: implicated via orthology, IEA based on DPP4 (Hsa)
- pan: marker via orthology, IEA based on TCF7L2 (Hsa), Tcf7l2 (Rno) | implicated via orthology, IEA based on TCF7L2 (Hsa)
- park: marker via orthology, IEA based on Prkn (Rno)
- Parp1: marker via orthology, IEA based on PARP1 (Hsa) | implicated via orthology, IEA based on parp-1 (Cel)
- Pepck1: implicated via orthology, IEA based on PCK1 (Hsa), Pck1 (Rno)
- Pepck2: implicated via orthology, IEA based on PCK1 (Hsa), Pck1 (Rno)
- PHDP: implicated via orthology, IEA based on Phox2a (Mmu)
- phtm: marker via orthology, IEA based on CYP2E1 (Hsa), Cyp2e1 (Rno)
- Pi3K21B: implicated via orthology, IEA based on PIK3R1 (Hsa) | marker via orthology, IEA based on Pik3r1 (Rno)
- Pi3K68D: implicated via orthology, IEA based on PIK3C2G (Hsa) | marker via orthology, IEA based on PIK3C2A (Hsa)
- Pi3K92E: implicated, CEA (Pi3K92E<5W3>) PMID:21464442; CEA (Pi3K92E<2H1>) PMID:21464442; CEA (Pi3K92E<A>|Pi3K92E<2H1>) PMID:21464442; 2 more | marker via orthology, IEA based on PIK3CB (Hsa)
- Pkc98E: marker via orthology, IEA based on Prkce (Rno)
- plx: implicated via orthology, IEA based on TBC1D4 (Hsa)
- pnt: marker via orthology, IEA based on ETS1 (Hsa)
- Pp1-87B (Protein phosphatase 1 at 87B): implicated, CEA (P{TRiP.HMS00409}unspecified) PMID:36730473
- primo-1: implicated via orthology, IEA based on ACP1 (Hsa)
- primo-2 (primo-2): implicated via orthology, IEA based on ACP1 (Hsa)
- Ptp61F: implicated via orthology, IEA based on PTPN1 (Hsa)
- Pu: implicated via orthology, IEA based on GCH1 (Hsa)
- Pvr: marker via orthology, IEA based on KDR (Hsa)
- PyK: implicated via orthology, IEA based on PKLR (Hsa)
- Rab3-GEF: implicated via orthology, IEA based on Madd (Mmu)
- Rbfox1: marker via orthology, IEA based on RBFOX2 (Hsa)
- Rgk3: implicated via orthology, IEA based on RRAD (Hsa)
- Rheb: implicated, CEA (Rheb<7A1>) PMID:21464442; CEA (Rheb<2D1>|Rheb<7A1>) PMID:21464442; CEA (Rheb<44.1>|Rheb<7A1>) PMID:21464442; 1 more
- rho-7: implicated via orthology, IEA based on PARL (Hsa) | marker via orthology, IEA based on PARL (Hsa)
- rl: implicated via orthology, IEA based on Mapk1 (Rno), Mapk3 (Rno)
- S6k: implicated, CEA (P{PZ}S6k<07084>|S6k<l-1>) PMID:21464442
- scb: implicated via orthology, IEA based on ITGA2 (Hsa)
- Scgdelta: implicated via orthology, IEA based on SGCG (Hsa)
- schlank: implicated via orthology, IEA based on LAG1 (Sce)
- SCOT: marker via orthology, IEA based on Oxct1 (Rno)
- Sdc: marker via orthology, IEA based on SDC2 (Hsa)
- SdhB: implicated via orthology, IEA based on Sdhb (Mmu)
- SdhBL: implicated via orthology, IEA based on Sdhb (Mmu)
- Seipin: implicated via orthology, IEA based on Bscl2 (Rno)
- SERCA: implicated via orthology, IEA based on Atp2a2 (Rno) | marker via orthology, IEA based on Atp2a1 (Rno), Atp2a2 (Rno)
- sgg: marker via orthology, IEA based on Gsk3b (Rno)
- sima (similar): implicated via orthology, IEA based on HIF1A (Hsa) | marker via orthology, IEA based on Epas1 (Rno), HIF1A (Hsa), Hif1a (Rno)
- Sirt1 (Sirtuin 1): implicated, CEA (Sirt1<4.5>|Sirt1<2A-7-11>) PMID:27058248 | implicated via orthology, IEA based on Sirt1 (Rno)
- Sk1: implicated via orthology, IEA based on SPHK1 (Hsa)
- Sk2: implicated via orthology, IEA based on SPHK1 (Hsa)
- SMC1: marker via orthology, IEA based on Smc1a (Rno)
- Snap24: implicated via orthology, IEA based on Snap25 (Mmu)
- Snap25: implicated via orthology, IEA based on Snap25 (Mmu)
- Snmp1: marker via orthology, IEA based on CD36 (Hsa), Cd36 (Rno) | implicated via orthology, IEA based on CD36 (Hsa)
- Snmp2: implicated via orthology, IEA based on CD36 (Hsa) | marker via orthology, IEA based on CD36 (Hsa), Cd36 (Rno)
- Sod1: marker via orthology, IEA based on SOD1 (Hsa)
- Sod2: implicated via orthology, IEA based on SOD2 (Hsa)
- Sod3: marker via orthology, IEA based on SOD1 (Hsa)
- spidey: marker via orthology, IEA based on Hsd17b3 (Rno)
- Spn27A: implicated via orthology, IEA based on AGT (Hsa); IEA based on Serpinf1 (Rno) | marker via orthology, IEA based on AGT (Hsa), SERPINC1 (Hsa), Serpinf1 (Rno)
- Spn28B: implicated via orthology, IEA based on Serpinf1 (Rno); IEA based on AGT (Hsa) | marker via orthology, IEA based on AGT (Hsa), SERPINC1 (Hsa), Serpinf1 (Rno)
- Spn28Da: implicated via orthology, IEA based on AGT (Hsa); IEA based on Serpinf1 (Rno) | marker via orthology, IEA based on AGT (Hsa), SERPINC1 (Hsa), Serpinf1 (Rno)
- Spn28Db: marker via orthology, IEA based on AGT (Hsa), SERPINC1 (Hsa) | implicated via orthology, IEA based on AGT (Hsa)
- Spn28Dc: marker via orthology, IEA based on SERPINE1 (Hsa), Serpine1 (Rno) | implicated via orthology, IEA based on SERPINE1 (Hsa), Serpina12 (Rno), Serpine1 (Rno)
- Spn28F: marker via orthology, IEA based on AGT (Hsa), SERPINC1 (Hsa), Serpinf1 (Rno) | implicated via orthology, IEA based on AGT (Hsa); IEA based on Serpinf1 (Rno)
- Spn31A: marker via orthology, IEA based on AGT (Hsa), SERPINC1 (Hsa), Serpinf1 (Rno) | implicated via orthology, IEA based on Serpinf1 (Rno); IEA based on AGT (Hsa), Serpina12 (Rno)
- Spn38F: implicated via orthology, IEA based on Serpinf1 (Rno); IEA based on AGT (Hsa) | marker via orthology, IEA based on AGT (Hsa), SERPINC1 (Hsa), Serpinf1 (Rno)
- Spn42Dc: marker via orthology, IEA based on Serpinf1 (Rno) | implicated via orthology, IEA based on Serpinf1 (Rno)
- Spn42Dd: marker via orthology, IEA based on AGT (Hsa), SERPINC1 (Hsa), Serpinf1 (Rno) | implicated via orthology, IEA based on AGT (Hsa); IEA based on Serpinf1 (Rno)
- Spn43Aa: implicated via orthology, IEA based on AGT (Hsa); IEA based on Serpinf1 (Rno) | marker via orthology, IEA based on AGT (Hsa), SERPINC1 (Hsa), Serpinf1 (Rno)
- Spn47C (Serpin 47C): implicated via orthology, IEA based on AGT (Hsa); IEA based on Serpinf1 (Rno) | marker via orthology, IEA based on AGT (Hsa), SERPINC1 (Hsa), Serpinf1 (Rno)
- Spn53F: marker via orthology, IEA based on AGT (Hsa), SERPINC1 (Hsa), Serpinf1 (Rno) | implicated via orthology, IEA based on AGT (Hsa), Serpina12 (Rno); IEA based on Serpinf1 (Rno)
- Spn55B: implicated via orthology, IEA based on AGT (Hsa); IEA based on Serpinf1 (Rno) | marker via orthology, IEA based on AGT (Hsa), Serpinf1 (Rno)
- Spn85F (Serpin 85F): implicated via orthology, IEA based on SERPINF1 (Hsa)
- Spn88Ea: marker via orthology, IEA based on AGT (Hsa), SERPINC1 (Hsa), Serpinf1 (Rno) | implicated via orthology, IEA based on Serpinf1 (Rno); IEA based on AGT (Hsa)
- Spn88Eb: implicated via orthology, IEA based on AGT (Hsa), Serpina12 (Rno); IEA based on Serpinf1 (Rno) | marker via orthology, IEA based on AGT (Hsa), SERPINC1 (Hsa), Serpinf1 (Rno)
- spo: implicated via orthology, IEA based on CYP1A1 (Hsa)
- spok: implicated via orthology, IEA based on CYP1A1 (Hsa)
- Src42A (Src oncogene at 42A): implicated via orthology, IEA based on SRC (Hsa), Src (Rno)
- SREBP: marker via orthology, IEA based on Srebf1 (Rno) | implicated via orthology, IEA based on SREBF1 (Hsa), SREBF2 (Hsa); IEA based on SREBF1 (Hsa)
- srl: implicated via orthology, IEA based on PPARGC1A (Hsa), PPARGC1B (Hsa), Ppargc1a (Rno); IEA based on PPARGC1A (Hsa) | marker via orthology, IEA based on PPARGC1A (Hsa), Ppargc1a (Rno)
- sro: marker via orthology, IEA based on HSD11B2 (Hsa)
- ste24a: implicated via orthology, IEA based on STE24 (Sce)
- ste24b: implicated via orthology, IEA based on STE24 (Sce)
- ste24c (ste24c prenyl protease type I): implicated via orthology, IEA based on STE24 (Sce)
- Sur: implicated via orthology, IEA based on ABCC8 (Hsa)
- sut1 (sugar transporter 1): implicated via orthology, IEA based on SLC2A2 (Hsa); IEA based on SLC2A2 (Hsa), SLC2A4 (Hsa), Slc2a2 (Mmu), Slc2a4 (Mmu)
- sut2: implicated via orthology, IEA based on SLC2A2 (Hsa); IEA based on SLC2A2 (Hsa), SLC2A4 (Hsa), Slc2a2 (Mmu), Slc2a4 (Mmu)
- sut3: implicated via orthology, IEA based on SLC2A2 (Hsa); IEA based on SLC2A2 (Hsa), SLC2A4 (Hsa), Slc2a2 (Mmu), Slc2a4 (Mmu)
- svp (seven up): implicated, CEA (P{KK108498}unspecified) PMID:29487137
- sxc: implicated via orthology, IEA based on ogt-1 (Cel)
- Syt4: marker via orthology, IEA based on SYT11 (Hsa), SYT4 (Hsa)
- Syt7: marker via orthology, IEA based on SYT7 (Hsa)
- Sytbeta: marker via orthology, IEA based on SYT13 (Hsa)
- Syx1A: marker via orthology, IEA based on STX1A (Hsa)
- Tace: implicated via orthology, IEA based on ADAM17 (Hsa)
- tap: implicated via orthology, IEA based on NEUROG3 (Hsa)
- Tehao: marker via orthology, IEA based on TLR4 (Hsa), Tlr2 (Rno), Tlr4 (Rno) | implicated via orthology, IEA based on TLR4 (Hsa)
- tgo: marker via orthology, IEA based on ARNT (Hsa)
- Timp: marker via orthology, IEA based on Timp3 (Rno); IEA based on TIMP1 (Hsa), TIMP3 (Hsa)
- tj: marker via orthology, IEA based on MAFA (Hsa)
- Tl: marker via orthology, IEA based on TLR4 (Hsa), Tlr2 (Rno), Tlr4 (Rno) | implicated via orthology, IEA based on TLR4 (Hsa)
- Tmem18: implicated, CEA (P{GD4536}unspecified) PMID:27029472
- Toll-9: marker via orthology, IEA based on Tlr2 (Rno)
- Tollo: marker via orthology, IEA based on Tlr4 (Rno)
- toy: marker via orthology, IEA based on Pax6 (Rno)
- Tre1: implicated via orthology, IEA based on MTNR1B (Hsa) | marker via orthology, IEA based on MTNR1B (Hsa)
- trp: marker via orthology, IEA based on Trpc1 (Rno)
- TrpA1: implicated via orthology, IEA based on Trpa1 (Rno)
- Trpgamma: marker via orthology, IEA based on Trpc1 (Rno)
- tup: marker via orthology, IEA based on Isl1 (Rno) | implicated via orthology, IEA based on ISL1 (Hsa), Isl1 (Mmu)
- Ubc2 (Ubiquitin conjugating enzyme 2): implicated via orthology, IEA based on UBE2E2 (Hsa)
- Uch: implicated, CEA (Uch<KO>) PMID:38212312; CEA (Uch<C93S>) PMID:38212312; CEA (P{KK101723}unspecified) PMID:38212312
- Ugt302C1 (UDP-glycosyltransferase family 302 member C1): marker via orthology, IEA based on Ugt1a6a (Rno)
- Ugt302K1: marker via orthology, IEA based on Ugt1a1 (Rno), Ugt1a7c (Rno)
- Ugt35D1 (UDP-glycosyltransferase family 35 member D1): marker via orthology, IEA based on Ugt1a6a (Rno)
- Ugt35E1: marker via orthology, IEA based on Ugt1a6a (Rno)
- Ugt37A2: marker via orthology, IEA based on Ugt1a6a (Rno)
- Ugt37C2: marker via orthology, IEA based on Ugt1a6a (Rno)
- Ugt49B1: marker via orthology, IEA based on Ugt1a1 (Rno), Ugt1a7c (Rno)
- Ugt49B2: marker via orthology, IEA based on Ugt1a1 (Rno), Ugt1a7c (Rno)
- Usf: implicated via orthology, IEA based on USF1 (Hsa)
- Vps26: implicated via orthology, IEA based on VPS26A (Hsa)
- wfs1: implicated via orthology, IEA based on WFS1 (Hsa)
- whd: marker via orthology, IEA based on Cpt1a (Rno)
- XRCC1: implicated via orthology, IEA based on XRCC1 (Hsa)
- ZnT33D (Zinc transporter 33D): implicated via orthology, IEA based on SLC30A8 (Hsa)
- ZnT35C: implicated via orthology, IEA based on SLC30A8 (Hsa)
- Zw: marker via orthology, IEA based on G6PD (Hsa)

Further genes annotated to more specific terms (47):
- Aldh-III (Aldehyde dehydrogenase type III)
- Atg7 (Autophagy-related 7)
- B52 (B52)
- CG11779 (uncharacterized protein)
- CG14073 (uncharacterized protein)
- CG14877 (uncharacterized protein)
- CG9010 (uncharacterized protein)
- coro (Coronin)
- Delta (delta)
- Drip (drip)
- Egfr (Epidermal growth factor receptor)
- Eglp1 (Entomoglyceroporin 1)
- Eglp2 (Entomoglyceroporin 2)
- Eglp3 (Entomoglyceroporin 3)
- Eglp4 (Entomoglyceroporin 4)
- Elo68alpha (Elongase 68alpha)
- Elo68beta (Elongase 68beta)
- Fak (Focal adhesion kinase)
- Gapdh1 (Glyceraldehyde 3 phosphate dehydrogenase 1)
- Gapdh2 (Glyceraldehyde 3 phosphate dehydrogenase 2)
- Gs1 (Glutamine synthetase 1)
- Gs2 (Glutamine synthetase 2)
- Hr96 (Hormone receptor-like in 96)
- if (inflated)
- Irk3 (Inwardly rectifying potassium channel 3)
- Irp-1A (Iron regulatory protein 1A)
- Irp-1B (Iron regulatory protein 1B)
- Keap1 (Keap1)
- Mcr (Macroglobulin complement-related)
- Mmp2 (Matrix metalloproteinase 2)
- mys (myospheroid)
- nej (nejire)
- Ntf-2 (Nuclear transport factor-2)
- Ntf-2r (Nuclear transport factor-2-related)
- Pten (Phosphatase and tensin homolog)
- Pvf1 (PDGF- and VEGF-related factor 1)
- Ras85D (Ras oncogene at 85D)
- robo1 (roundabout 1)
- robo3 (roundabout 3)
- SAK (Sak kinase)
- scf (supercoiling factor)
- Sgf29 (SAGA-associated factor 29kDa)
- sli (slit)
- SPARC (Secreted protein, acidic, cysteine-rich)
- Spn75F (Serpin 75F)
- Su(var)3-3 (Suppressor of variegation 3-3)
- Tg (Transglutaminase)
